Relations of Homo sapiens DHX37 in curated interaction databases, through Pathway Commons

DHX37 interacts with APOBEC3C (BioGRID) [PMID 33961781]; ATG9A (BioGRID) [PMID 34369648]; ATXN1 (IntAct/BioGRID) [PMID 23275563]; AURKAIP1 (IntAct/BioGRID) [PMID 29568061]; AURKB (IntAct/BioGRID) [PMID 29568061]; BCAR1 (BioGRID) [PMID 33001583]; BIRC3 (BioGRID) [PMID 30948266]; BRD7 (BioGRID) [PMID 30940648]; BYSL (BioGRID) [PMID 35271311]; CBX6 (BioGRID) [PMID 33961781]; CENPA (BioGRID) [PMID 34079125]; CIC (BioGRID) [PMID 29844126]; CLPP (BioGRID) [PMID 32628020]; DDRGK1 (BioGRID) [PMID 32807901]; DDX56 (IntAct/BioGRID) [PMID 17353931]; DHX15 (BioGRID) [PMID 26344197]; EIF4ENIF1 (BioGRID) [PMID 34133714]; EPHB4 (IntAct/BioGRID) [PMID 35384245]; ESR2 (BioGRID) [PMID 29509190]; FBL (IntAct/BioGRID) [PMID 29568061]; FGFBP1 (BioGRID) [PMID 33961781]; FOXA1 (BioGRID) [PMID 27926873]; FZR1 (BioGRID) [PMID 33306668]; GATA4 (BioGRID) [PMID 35182466]; GNB2 (BioGRID) [PMID 37689310].
DHX37 interacts with H1-4 (BioGRID) [PMID 33961781]; H1-7 (BioGRID) [PMID 33961781]; H2BC10 (BioGRID) [PMID 34079125]; H2BC4 (BioGRID) [PMID 34079125]; H2BC6 (BioGRID) [PMID 34079125]; H2BC7 (BioGRID) [PMID 34079125]; H2BC8 (BioGRID) [PMID 34079125]; H3-3A (BioGRID) [PMID 36089195]; H3-3B (BioGRID) [PMID 36089195]; H3C1 (IntAct/BioGRID) [PMID 29568061, 36089195]; H3C10 (IntAct/BioGRID) [PMID 29568061, 36089195]; H3C11 (IntAct/BioGRID) [PMID 29568061, 36089195]; H3C12 (IntAct/BioGRID) [PMID 29568061, 36089195]; H3C2 (IntAct/BioGRID) [PMID 29568061, 36089195]; H3C3 (IntAct/BioGRID) [PMID 29568061, 36089195]; H3C4 (IntAct/BioGRID) [PMID 29568061, 36089195]; H3C6 (IntAct/BioGRID) [PMID 29568061, 36089195]; H3C7 (IntAct/BioGRID) [PMID 29568061, 36089195]; H3C8 (IntAct/BioGRID) [PMID 29568061, 36089195]; HOOK1 (BioGRID) [PMID 28718761]; IFI16 (BioGRID) [PMID 31665637]; JUN (IntAct) [PMID 25609649]; KDM5B (IntAct/BioGRID) [PMID 24981860]; KIF14 (BioGRID) [PMID 31586073]; KIFAP3 (BioGRID) [PMID 30217970].
DHX37 interacts with KLF16 (IntAct/BioGRID) [PMID 35140242]; KRT31 (BioGRID) [PMID 25416956]; LARP7 (BioGRID) [PMID 33961781]; MAD2L2 (BioGRID) [PMID 30154076]; MAFB (BioGRID) [PMID 31822558]; MAGEB2 (BioGRID) [PMID 33961781]; MEN1 (BioGRID) [PMID 35850772]; MEX3C (BioGRID) [PMID 26471122]; MIR1-1 (BioGRID) [PMID 28431233]; MIR1-2 (BioGRID) [PMID 28431233]; MIR106B (BioGRID) [PMID 28431233]; MIR107 (BioGRID) [PMID 28431233]; MIR10B (BioGRID) [PMID 28431233]; MIR122 (BioGRID) [PMID 28431233]; MIR128-1 (BioGRID) [PMID 28431233]; MIR128-2 (BioGRID) [PMID 28431233]; MIR138-2 (BioGRID) [PMID 28431233]; MIR143 (BioGRID) [PMID 28431233]; MIR155 (BioGRID) [PMID 28431233]; MIR15A (BioGRID) [PMID 28431233]; MIR15B (BioGRID) [PMID 28431233]; MIR16-1 (BioGRID) [PMID 28431233]; MIR16-2 (BioGRID) [PMID 28431233]; MIR17 (BioGRID) [PMID 28431233]; MIR18A (BioGRID) [PMID 28431233].
DHX37 interacts with MIR199A1 (BioGRID) [PMID 28431233]; MIR19B1 (BioGRID) [PMID 28431233]; MIR19B2 (BioGRID) [PMID 28431233]; MIR200B (BioGRID) [PMID 28431233]; MIR200C (BioGRID) [PMID 28431233]; MIR205 (BioGRID) [PMID 28431233]; MIR206 (BioGRID) [PMID 28431233]; MIR20B (BioGRID) [PMID 28431233]; MIR21 (BioGRID) [PMID 28431233]; MIR214 (BioGRID) [PMID 28431233]; MIR25 (BioGRID) [PMID 28431233]; MIR29A (BioGRID) [PMID 28431233]; MIR34A (BioGRID) [PMID 28431233]; MIR34B (BioGRID) [PMID 28431233]; MIR363 (BioGRID) [PMID 28431233]; MIR429 (BioGRID) [PMID 28431233]; MIR451A (BioGRID) [PMID 28431233]; MIR7-2 (BioGRID) [PMID 28431233]; MIR7-3 (BioGRID) [PMID 28431233]; MIR92A1 (BioGRID) [PMID 28431233]; MIR92A2 (BioGRID) [PMID 28431233]; MIR93 (BioGRID) [PMID 28431233]; MIRLET7A1 (BioGRID) [PMID 28431233]; MIRLET7A3 (BioGRID) [PMID 28431233]; MIRLET7B (BioGRID) [PMID 28431233].
DHX37 interacts with MIRLET7D (BioGRID) [PMID 28431233]; MIRLET7E (BioGRID) [PMID 28431233]; MIRLET7F1 (BioGRID) [PMID 28431233]; MIRLET7F2 (BioGRID) [PMID 28431233]; MIRLET7G (BioGRID) [PMID 28431233]; MIRLET7I (BioGRID) [PMID 28431233]; MOB3B (BioGRID) [PMID 37536630]; MYC (IntAct/BioGRID) [PMID 17353931, 29467282, 35013218, 36424410]; MYCN (BioGRID) [PMID 35013218]; NAT10 (BioGRID) [PMID 22939629, 26344197]; NEIL1 (BioGRID) [PMID 33961781]; NIFK (BioGRID) [PMID 26186194, 34079125]; NOP14 (BioGRID) [PMID 35271311]; NOP56 (IntAct/BioGRID) [PMID 26496610, 34079125]; NPM1 (BioGRID) [PMID 35271311]; NR2C2 (BioGRID) [PMID 30463901]; NUDCD2 (BioGRID) [PMID 32665550]; PARN (BioGRID) [PMID 35271311]; PARP1 (BioGRID) [PMID 35013556]; PLEKHA4 (BioGRID) [PMID 31091453]; PLXNA2 (IntAct/HPRD) [PMID 12421765, 14681467]; POLR1C (BioGRID) [PMID 22939629, 26344197]; POLR1G (BioGRID) [PMID 34079125]; PRKN (BioGRID) [PMID 35509820]; PRPF4 (BioGRID) [PMID 26344197].
DHX37 interacts with PRR3 (BioGRID) [PMID 33961781]; PSPC1 (BioGRID) [PMID 35271311]; PURG (BioGRID) [PMID 33961781]; RAF1 (BioGRID) [PMID 36244648]; RARA (BioGRID) [PMID 35271311]; RBM19 (BioGRID) [PMID 26344197]; RBM4B (BioGRID) [PMID 33961781]; RC3H1 (BioGRID) [PMID 30209976]; RC3H2 (BioGRID) [PMID 30209976]; RGS17 (BioGRID) [PMID 25416956]; RHOA (BioGRID) [PMID 31871319]; RHOJ (BioGRID) [PMID 31871319]; RIGI (BioGRID) [PMID 32513696]; RPL13 (BioGRID) [PMID 33961781]; RPL31 (BioGRID) [PMID 34079125]; RPLP0 (BioGRID) [PMID 33961781]; RPS10 (BioGRID) [PMID 33961781]; RPS11 (BioGRID) [PMID 35271311]; RPS16 (BioGRID) [PMID 35271311]; RPS2 (BioGRID) [PMID 33961781]; RPS24 (BioGRID) [PMID 34079125]; RPS3A (BioGRID) [PMID 26344197]; RPS6 (IntAct/BioGRID) [PMID 29568061, 34079125]; RRP1B (IntAct) [PMID 20926688]; RRP8 (BioGRID) [PMID 33961781].
DHX37 interacts with RSBN1 (IntAct/BioGRID) [PMID 28514442]; SCARNA22 (BioGRID) [PMID 22751105]; SIRT7 (BioGRID) [PMID 22586326]; SLFN11 (BioGRID) [PMID 33536335]; SLX9 (BioGRID) [PMID 35271311]; SPRTN (BioGRID) [PMID 33567341]; SQSTM1 (BioGRID) [PMID 33545068]; SRP14 (BioGRID) [PMID 35271311]; SRSF5 (BioGRID) [PMID 33961781]; STAU1 (BioGRID) [PMID 36232890]; SURF6 (BioGRID) [PMID 33961781]; TERF2 (BioGRID) [PMID 20811636]; TIPARP (BioGRID) [PMID 35439318]; TLX2 (IntAct/BioGRID) [PMID 35140242]; TRIM28 (BioGRID) [PMID 29955894]; TRIM50 (BioGRID) [PMID 28431233]; TRIM67 (BioGRID) [PMID 36215168]; TRIP6 (BioGRID) [PMID 25416956]; TSR1 (BioGRID) [PMID 35271311]; UTP14A (BioGRID) [PMID 33961781, 35271311]; VIRMA (BioGRID) [PMID 29507755]; WDR74 (BioGRID) [PMID 26344197]; YBX2 (BioGRID) [PMID 33961781]; ZBTB2 (BioGRID) [PMID 33301849]; ZNF330 (BioGRID) [PMID 34079125].
DHX37 interacts with ZNF346 (BioGRID) [PMID 33961781]; ZNF668 (BioGRID) [PMID 33961781]; ZNF746 (BioGRID) [PMID 25315684]; ZRANB1 (BioGRID) [PMID 33853758, 35944360].